Organism: Drosophila melanogaster
Source: FlyBase gene groups

Members (3):
- Tsf1 (Transferrin 1)
- Tsf2 (Transferrin 2)
- Tsf3 (Transferrin 3)

Gene group: Transferrins (TSF)
Identifier: FBgg0000646
